Organism: Homo sapiens
Source: Harmonizome dataset ENCODE Transcription Factor Binding Site Profiles
Set type: transcription factor binding site profile
Association: gene-transcription factor binding site profile associations by binding of transcription factor near transcription start site of gene in cell line
Measurement: transcription factor DNA-binding by ChIP-seq

Genes (1154):
AAMP, AARS1, AARS2, AASDHPPT, ABCA11P, ABCA7, ABCB8, ABCD4, ABHD17B, ABHD2, ABHD8, ABL1, ACAP2, ACOT8, ACTL6A, ACTMAP, ACTN1, ACTN3, ACTR1A, ACTR2, ACTR6, ACYP1, ADAD2, ADGRF3, ADPRS,
ADRM1, AFG2B, AGFG2, AGPAT1, AIP, AK2, AK9, AKAP13, AKAP8, AKAP8L, AKTIP, ALG11, ALKBH5, ALKBH6, ALKBH7, AMD1, ANAPC15, ANKHD1, ANKHD1-EIF4EBP3, ANKRD11, ANKRD16, ANKRD27, ANKRD30BL, ANKRD39, ANKRD54,
ANP32A, ANP32E, AP2A1, AP3M2, APPL1, ARAF, ARHGAP19, ARHGAP19-SLIT1, ARHGEF1, ARHGEF10, ARID4B, ARK2N, ARL14EP, ARL16, ARL4A, ARL5C, ARL6IP6, ARMH1, ARRDC4, ARVCF, ASB6, ASPM, ATAD2B, ATF7, ATF7IP2,
ATG101, ATP5F1B, ATP5IF1, ATP5MC2, ATP5PD, ATP6AP1, ATP6V1D, ATP7B, ATPAF2, AZIN1, B9D1, BAIAP2, BAZ1B, BBS10, BBS12, BBX, BCAS3, BCL2L1, BCS1L, BFAR, BICRA, BLOC1S3, BNIP3L, BPGM, BRINP2,
BRIX1, BRPF3, BTD, BUB3, BYSL, C11ORF48, C12orf60, C1QTNF6, C21orf58, C22orf39, C5orf22, C5orf34, C9orf85, CACYBP, CALR, CAMTA1, CAND1, CANX, CAPSL, CBLB, CBX5, CCDC102A, CCDC137, CCDC159, CCDC61,
CCDC8, CCDC90B, CCNC, CCNF, CCNG1, CCNL2, CCT3, CCT7, CDC25C, CDCA2, CDCA3, CDIPT, CDK12, CDK2AP2, CDK5R2, CDR2, CEBPG, CENPA, CENPM, CEP131, CEP152, CEP164, CEP44, CEP57, CEP68,
CEP89, CETN3, CETN4P, CHAF1A, CHD6, CHD8, CHLSN, CIPC, CIT, CKAP2L, CKS1B, CLASP1, CLNS1A, CNNM2, CNOT1, CNOT12, CNOT3, CNOT8, CNPY3, CNST, CNTN1, COA1, COG8, COMMD5, COPA,
COPE, COPG2, COPS3, COPS4, COPS8, COPS9, COPZ1, COQ7, COQ8B, COX17, COX6B1, COX7A2, CREB3, CREB3L2, CREB3L3, CREB3L4, CREBRF, CRYZL1, CSE1L, CTPS1, CTTNBP2NL, CYB5A, CYB5R5, CYLD, CYP2R1,
CYSRT1, CYTH2, DALRD3, DAPK3, DAZAP2, DCAF11, DCAF15, DCAF4, DCAF7, DCAKD, DCTN4, DCUN1D4, DDA1, DDX24, DDX39A, DDX46, DDX49, DDX50, DDX54, DEPDC5, DHX38, DHX8, DIAPH3, DLGAP5, DNAI3,
DNAJB5, DNAJC14, DNAJC27, DNAJC27-AS1, DNAJC7, DNAL4, DNM2, DOLPP1, DPP3, DPP8, DPY19L3, DRC10, DRC12, DRC2, DRC3, DROSHA, DUSP10, DUSP12, DYNLRB1, EARS2, EEF1AKMT2, EFCAB11, EFNB2, EIF1, EIF2AK3,
EIF2B2, EIF2S1, EIF3G, EIF4A1, EIF5, EIF5A, EIF6, ELAC1, ELAC2, ELAVL1, ELAVL2, ELMO2, ELP4, ENO1, ENO1-AS1, ENPP5, ENSA, EPB41, EPCIP-AS1, EPHA7, EPM2AIP1, ERAP1, ERC2, ERCC1, ERCC2,
ERG28, ERI3, ETF1, ETV5, EVI5L, EXOC4, F11R, FAAP24, FAM111B, FAM117A, FAM133B, FAM161A, FAM76A, FAM76B, FANCF, FANCM, FBH1, FBXO24, FBXO5, FBXO8, FER, FGD6, FHIT, FICD, FIG4,
FIMP1, FIRRM, FKBP14, FKBP3, FKBP8, FLAD1, FLII, FLJ22184, FMNL3, FNBP4, FOXK2, FREM2, FRMD5, FRS3, FRYL, FUNDC1, FYN, G3BP1, GATAD2A, GATAD2B, GBA1LP, GBF1, GET3, GGA1, GGCT,
GGPS1, GID4, GLCCI1, GLCE, GLI4, GLRX5, GLS, GLS2, GNA12, GNAS-AS1, GOLIM4, GOLPH3L, GOT2, GPATCH4, GPR108, GPR137C, GPR158, GRK6, GRN, GRPEL1, GTF2IRD2B, GTF3C5, GTPBP1, GUCY1B1, GYS1,
H2AJ, H2AZ1, H2AZ2, HACL1, HAPSTR1, HARS1, HARS2, HBP1, HDAC4, HDGFL2, HEMK1, HERC3, HEXIM2, HGS, HIBADH, HIF1AN, HIF3A, HINFP, HIP1, HIPK1, HLTF, HMGCS1, HNRNPA0, HNRNPA1, HNRNPA1P10,
HNRNPC, HNRNPD, HNRNPK, HNRNPLL, HNRNPR, HNRNPUL1, HOMEZ, HOOK1, HRAS, HS3ST3B1, HSPA2, HSPA5, HSPB6, HYCC1, ID2, IDH3G, IER5L, IFI27L1, IFT27, IFT46, IGSF9B, IL11RA, IL6ST, ILK, IMMP1L,
INCENP, ING1, INHBE, INTS3, INTS4, IP6K1, ISOC2, ITFG2, ITPKC, ITSN1, IVD, IVNS1ABP, JAGN1, JPT1, JPT2, JRK, JUP, KANK3, KAT6B, KAT7, KATNAL2, KATNB1, KBTBD3, KCNAB2, KCTD2,
KCTD7, KCTD9, KDM1A, KDM3B, KDM4A, KDM4B, KDM6A, KHDRBS2, KHSRP, KIF1B, KIF24, KIFC2, KLF5, KLHL25, KMT5A, KMT5C, LAMTOR4, LAPTM4A, LAS1L, LCA5, LENG1, LETM2, LIN37, LINC00273, LINC00339,
LMAN2, LMBR1L, LMTK2, LNX2, LOC100507217, LOC148413, LOC256880, LOC286190, LOC339874, LOC440600, LOC644656, LOC730101, LRCH4, LRRC28, LRRC45, LRRC47, LRRC56, LRRC59, LSM4, LTN1, MACO1, MACROD2, MAEA, MAF1, MAGI3,
MAML1, MAN1A1, MANF, MAP3K11, MAP3K9, MAP4, MAP9, MAPK7, MAPK9, MARCHF2, MARCHF3, MARS1, MAST4, MATCAP1, MBD2, MDC1, MDM4, MDP1, ME2, MEAK7, MECP2, MED19, MED20, MED25, MED29,
MED30, MED4, MED7, MEF2D, MEGF8, MEGF9, METAP2, METTL13, METTL18, MEX3C, MGAT2, MIA3, MIEF2, MIR191, MIR22HG, MIR3648-1, MIR3687-1, MIR425, MIR4258, MIR4442, MIR4479, MIR4519, MIR4638, MIR638, MIR658,
MIR663A, MIR663B, MLH1, MLLT1, MMAB, MON1B, MPHOSPH8, MPND, MPRIP, MPV17L2, MPZL1, MROH8, MRPL12, MRPL18, MRPL28, MRPL37, MRPS10, MRPS12, MRPS2, MRPS33, MRTFA, MSANTD4, MSMO1, MTFR2, MTMR12,
MTMR4, MTOR, MTR, MTRES1, MTRFR, MUS81, MVK, MXD1, MXD4, MYH10, MYH14, MYH9, MZF1, NAIF1, NARF, NBR1, NCBP1, NCBP3, NCOA2, NCSTN, NDUFAB1, NDUFAF3, NDUFAF8, NDUFB7, NDUFS8,
NECAP2, NEK4, NEMP1, NET1, NF2, NFATC2IP, NFE2L1, NFIA, NGDN, NID2, NIP7, NIPAL3, NKIRAS2, NLE1, NLK, NMT1, NOL6, NOL9, NOVA1, NPHP4, NR2C1, NR2C2, NR3C2, NRXN2, NUBP2,
NUCB2, NUDT16, NUDT2, NUDT21, NUMB, NUP98, OGDH, OGFOD1, OIP5-AS1, ONECUT2, OPA3, ORAI3, ORC2, ORC6, ORMDL1, ORMDL2, OSBP, OSBPL2, OSBPL3, OST4, OTUB2, OTUD5, OTULINL, OXLD1, OXSR1,
P2RX6P, PABPC4, PABPN1, PACSIN2, PAF1, PAIP2B, PANK2, PARP6, PARS2, PASK, PAXBP1, PC, PCBP2, PCDH10, PCNP, PCNT, PCNX3, PCP4L1, PCYOX1L, PDE6D, PDIA6, PDK2, PDP2, PDXP, PDZD7,
PEF1, PER2, PFDN5, PGAP2, PGBD1, PGBD2, PGD, PGK1, PGK2, PGP, PHF14, PHF20, PHPT1, PHTF2, PIERCE1, PIGO, PIN1, PIWIL2, PJA2, PLAGL2, PLCL1, PLEKHA8, PLEKHH2, PLIN3, PLPBP,
PLS3, PMF1, PMF1-BGLAP, PMS1, PNKD, PNN, PNPO, PODNL1, POFUT1, POLQ, POLR1D, POLR1H, POLR2C, POLR2J4, POLR3A, POLR3C, POLR3K, POLRMT, PPFIBP1, PPIA, PPM1B, PPM1K, PPP1R3F, PPP1R7, PPP2R1A,
PPP2R5A, PPP2R5E, PPP3CA, PPP3CA-DT, PPP6R3, PRADC1, PRDM7, PRICKLE4, PRKAB2, PRKACA, PRMT1, PROSER3, PRPF18, PRPF40A, PRPF8, PRPSAP1, PRR11, PRR12, PRR13, PRR14L, PSAT1, PSCA, PSMA5, PSMB1, PSMB3,
PSMB7, PSMD1, PSMD6, PTBP1, PTK2B, PTMA, PWWP2A, PYCR2, QARS, R3HCC1, R3HDM1, RAB11B, RAB2B, RAB39A, RAB3A, RAB40B, RAB40C, RAB4B, RAB4B-EGLN2, RAB5B, RAB5C, RAB8A, RABGGTA, RAD1, RALGPS1,
RANBP1, RBM14, RBM14-RBM4, RBM15, RBM25, RBM27, RBM39, RBM4, RBM42, RBM45, RBMX, RBX1, RCL1, RFWD3, RFX1, RFX2, RGS9BP, RHOT2, RHPN1, RHPN1-AS1, RINT1, RITA1, RMI1, RNF115, RNF13,
RNF20, RNF216, RNF216P1, RNF34, RNF4, RNF5P1, RNF6, ROGDI, RPL10, RPL11, RPL18, RPL18A, RPL36A, RPL36A-HNRNPH2, RPL36AL, RPL37A, RPL41, RPL7L1, RPLP0, RPN2, RPS20, RPS27L, RPS3A, RPS4X, RPS6KA5,
RPS7, RPS9, RPUSD3, RRAGC, RRBP1, RRN3, RRN3P1, RRP8, RSBN1L, RSPH4A, RTN4, RTRAF, RTTN, RUFY2, RUMY1, RUMY2, RUVBL1, RUVBL2, RWDD4, SAAL1, SAMTOR, SAP30L, SARNP, SARS2, SAXO6,
SBDSP1, SCAI, SCAMP2, SCAND2P, SCAND3, SCARNA13, SCARNA16, SCARNA2, SCYL3, SEC14L1, SEL1L, SELENOI, SEM1, SEPHS2, SETD5, SFPQ, SFXN3, SFXN5, SH2B1, SH3GL1, SHARPIN, SHC1, SHKBP1, SIM1, SKA2,
SLC25A19, SLC25A25, SLC25A28, SLC25A3, SLC25A42, SLC26A2, SLC27A1, SLC35A1, SLC39A1, SLC39A3, SLC41A1, SLC46A3, SLC9A1, SLFN5, SMAD2, SMARCD1, SMDT1, SMIM7, SMIM8, SMOC1, SND1, SNHG10, SNHG11, SNHG20, SNORA50C,
SNORA70, SNORA71D, SNORA71E, SNORD104, SNORD54, SNORD59A, SNORD60, SNORD61, SNRNP25, SNRPA, SNRPE, SNX32, SOCS5, SORT1, SP1, SP2, SP3, SPAG7, SPATC1L, SPC24, SPHK2, SPRYD3, SPSB3, SPTLC2, SRRM3,
SSR4, SSRP1, STARD3NL, STARD7, STIP1, STK11, STK40, STOML1, STOML2, STPG1, STRA13, STT3A, STX5, STXBP5, STXBP5L, SUFU, SUN1, SWSAP1, SYS1, SYS1-DBNDD2, SYVN1, TAB1, TANGO2, TARS1, TARS2,
TAS1R1, TBC1D10B, TBC1D12, TBP, TBPL1, TCERG1, TCF3, TCP1, TDP1, TDRKH, TEDC1, TENT5B, TEPSIN, TESK2, TEX261, TFB2M, THG1L, THOC1, TIAM1, TICRR, TIGD7, TIMM10, TIPE1, TLN1, TMCC2,
TMEM160, TMEM161A, TMEM170A, TMEM198B, TMEM205, TMEM267, TMEM38A, TMEM45A, TMEM53, TMEM60, TMEM9, TMEM94, TMTC4, TMX2, TMX2-CTNND1, TNPO2, TNRC6B, TOM1, TOM1L2, TOMM40, TOMM40L, TOP2A, TOP2B, TOX4, TPCN1,
TPRG1L, TPRN, TPX2, TRAF2, TRAF7, TRAFD1, TRAM1, TRAPPC11, TRAPPC6A, TRAPPC6B, TRIM32, TRIM35, TRIM41, TRIM52, TRIM68, TRIM9, TRIP10, TRIP11, TRMT10C, TRMT2A, TSACC, TSPAN15, TSTD2, TTBK2, TTC23,
TTC5, TTF2, TTLL5, TUBB4B, TUFM, TULP3, TXNDC16, TXNL4B, TYW1B, UACA, UBE2C, UBE2J2, UBE2S, UBE2Z, UBFD1, UBP1, UBXN6, UGGT1, UGP2, UHRF1, UNG, UPRT, UQCC3, UQCRC2, USF3,
USP16, USP5, UVRAG, VAMP1, VCP, VEZT, VPS35, VPS4A, WASF2, WBP1, WBP11, WBP1L, WDCP, WDR7, WDR70, WDR75, WDR81, WFS1, WHAMM, XPO1, XRCC3, XRN1, XTBD1, YBX1, YIF1A,
YJU2, YLPM1, YPEL2, YTHDF2, YWHAQ, ZBED5, ZBED8L, ZBTB20, ZBTB3, ZBTB7A, ZBTB7B, ZBTB8B, ZC3H10, ZC3H6, ZCCHC4, ZDHHC24, ZDHHC5, ZDHHC9, ZFP3, ZFP62, ZFTRAF1, ZFYVE21, ZKSCAN1, ZKSCAN3, ZKSCAN4,
ZKSCAN5, ZKSCAN8, ZMYM2, ZMYM5, ZNF101, ZNF141, ZNF142, ZNF143, ZNF148, ZNF16, ZNF174, ZNF197, ZNF202, ZNF211, ZNF22, ZNF22-AS1, ZNF23, ZNF250, ZNF251, ZNF252P, ZNF252P-AS1, ZNF253, ZNF271P, ZNF3, ZNF35,
ZNF394, ZNF418, ZNF430, ZNF436, ZNF436-AS1, ZNF445, ZNF493, ZNF496, ZNF497, ZNF501, ZNF502, ZNF517, ZNF555, ZNF563, ZNF572, ZNF574, ZNF595, ZNF598, ZNF619, ZNF620, ZNF621, ZNF626, ZNF629, ZNF660, ZNF687,
ZNF691, ZNF696, ZNF7, ZNF70, ZNF707, ZNF718, ZNF724, ZNF75A, ZNF768, ZNF77, ZNF774, ZNF775, ZNF787, ZNF789, ZNF837, ZRANB3, ZSCAN12, ZSCAN16, ZSCAN20, ZSCAN21, ZSCAN23, ZSCAN25, ZSCAN26, ZSCAN30, ZSCAN32,
ZSCAN9, ZSWIM1, ZSWIM3, ZSWIM4

Gene list: SP2_H1-hESC_hg19_2
